Organism: Homo sapiens
Source: Harmonizome dataset NURSA Protein Complexes
Set type: protein complex
Association: protein-protein complex associations by identification of protein in complex recovered using IP-MS
Measurement: protein complex by immuno-precipitation followed by mass spectrometry

Genes (74):
ACTG2, BAG2, C10orf88, CBR1, CCT3, CCT4, CCT5, CCT8, CFAP161, CUL1, DNAH8, DNTTIP1, DYNC1H1, EDC3, EEF1A1, EXOSC2, FHL3, FLNA, GSTM1, GSTM3, GSTM4, H4C1, HDAC1, HNRNPA1L2, HNRNPU,
HSPA1A, HSPA1B, HSPA1L, HSPA2, HSPA5, HSPA6, HSPA8, HSPA9, HSPB1, HSPD1, LMNA, MIDEAS, MTM1, NOS1AP, NUMA1, PCMT1, PSMA6, PSMA7, PSMB5, PSMB7, PSMC1, PSMC5, PSMC6, PSMD4, RAB38,
RPL13, RPL22, RPL7, RPS15A, RPS8, SYNE2, TACC2, TBR1, TCP1, TJAP1, TOP2A, TPR, TRIM21, TUBA1C, TUBA3E, TUBA8, TUBB, TUBB2A, TUBB4B, TUBB6, UBC, UBQLN4, VIM, ZNF827

Gene list: BL6044 (WDR46)
